Organism: Mus musculus
Source: miEAA, GO Annotations indirect mature

microRNAs (25):
mmu-miR-1195, mmu-miR-139-5p, mmu-miR-1843b-5p, mmu-miR-1894-3p, mmu-miR-3082-5p, mmu-miR-3089-5p, mmu-miR-3108-5p, mmu-miR-329-3p, mmu-miR-362-3p, mmu-miR-382-5p, mmu-miR-425-5p, mmu-miR-466f-3p, mmu-miR-466i-3p, mmu-miR-466q, mmu-miR-467f, mmu-miR-5135, mmu-miR-539-5p, mmu-miR-665-3p, mmu-miR-669c-3p, mmu-miR-7018-3p, mmu-miR-7023-3p, mmu-miR-7068-3p, mmu-miR-759, mmu-miR-764-3p, mmu-miR-804

microRNA set: positive regulation of endosome to plasma membrane protein transport (GO:1905751)
